Organism: Homo sapiens
Source: Harmonizome dataset GeneRIF Biological Term Annotations
Set type: biological term
Association: gene-biological term associations from literature-supported statements describing functions of genes
Measurement: association by literature curation

Genes (17):
- C5AR1 (complement C5a receptor 1)
- GRM5 (glutamate metabotropic receptor 5)
- GDNF (glial cell derived neurotrophic factor)
- TNFRSF17 (TNF receptor superfamily member 17)
- FOSL1 (FOS like 1, AP-1 transcription factor subunit)
- THBS4 (thrombospondin 4)
- HMGB1 (high mobility group box 1)
- BAG5 (BAG cochaperone 5)
- TNFSF13B (TNF superfamily member 13b)
- EPO (erythropoietin)
- P2RY4 (pyrimidinergic receptor P2Y4)
- TNFSF13 (TNF superfamily member 13)
- CNN1 (calponin 1)
- PTK2B (protein tyrosine kinase 2 beta)
- PRKCD (protein kinase C delta)
- CCND1 (cyclin D1)
- EDN1 (endothelin 1)

Gene set: injuryinduced
